Pathway: G1/S transition pathway
Species: Rattus norvegicus
Database: Rat Genome Database Pathway Ontology annotations
Description: The series of events underlying the transition from G1 into S phase and under the control of Cyclin E/A - Cdk2 and cyclin D-Cdk4/Cdk6 complexes and their regulators. Genetic alterations of this important transition point are frequent in human cancers.
Identifier: PW:0000088
Parent terms: part of cell cycle pathway, mitotic
Child terms with annotated genes: altered G1/S transition pathway (1)
Evidence codes: IEA electronic annotation; ISO sequence orthology

Genes annotated directly (22):
- Cdkn2d (cyclin dependent kinase inhibitor 2D): ISO PMID:10919634
- Rbl2 (RB transcriptional corepressor like 2): ISO PMID:16236519
- Cdk2 (cyclin dependent kinase 2): ISO PMID:10919634; ISO PMID:16236519
- Ccne2 (cyclin E2): ISO PMID:10919634; ISO PMID:16236519
- Ccna2 (cyclin A2): ISO PMID:10919634; ISO PMID:16236519
- Cdkn2c (cyclin-dependent kinase inhibitor 2C): ISO PMID:10919634
- Ccnd3 (cyclin D3): ISO PMID:10919634
- Ccnd2 (cyclin D2): ISO PMID:10919634
- Ccnb1 (cyclin B1): IEA
- Cdk6 (cyclin-dependent kinase 6): ISO PMID:10919634; ISO PMID:16236519
- Cdk1 (cyclin-dependent kinase 1): IEA
- Ccne1 (cyclin E1): IEA; ISO PMID:10919634; ISO PMID:16236519
- Cdkn1b (cyclin-dependent kinase inhibitor 1B): ISO PMID:10919634
- Cdkn1a (cyclin-dependent kinase inhibitor 1A): ISO PMID:10919634
- Cdkn1c (cyclin-dependent kinase inhibitor 1C): ISO PMID:10919634
- Ccna1 (cyclin A1): ISO PMID:10919634; ISO PMID:16236519
- Cdk4 (cyclin-dependent kinase 4): ISO PMID:10919634; ISO PMID:16236519
- Rb1 (RB transcriptional corepressor 1): ISO PMID:16236519
- Cdkn2a (cyclin-dependent kinase inhibitor 2A): ISO PMID:10919634
- Ccnd1 (cyclin D1): ISO PMID:10919634
- Cdkn2b (cyclin-dependent kinase inhibitor 2B): ISO PMID:10919634
- Rbl1 (RB transcriptional corepressor like 1): ISO PMID:16236519
